Organism: Macaca mulatta
Source: Gene Ontology annotations
Aspect: molecular function
Evidence codes: IEA electronic annotation

Genes annotated directly (2):
- CYB5R4 (cytochrome b5 reductase 4): enables, IEA
- NDOR1 (NADPH dependent diflavin oxidoreductase 1): enables, IEA

Further genes annotated to more specific terms (6):
CYB5R1, CYB5R2, CYB5R3, CYB5R5, MTRR, POR

GO term: oxidoreductase activity, acting on NAD(P)H, heme protein as acceptor
Catalysis of an oxidation-reduction (redox) reaction in which NADH or NADPH acts as a hydrogen or electron donor and reduces a heme protein.
Identifier: GO:0016653
Synonyms: oxidoreductase activity, acting on NADH or NADPH, haem protein as acceptor
Parent terms: is a oxidoreductase activity, acting on NAD(P)H
Child terms with annotated genes: NADPH-hemoprotein reductase activity (3); cytochrome-b5 reductase activity, acting on NAD(P)H (5)
